# neolacto-series glycosphingolipids biosynthesis

Organism: Homo sapiens
Source: Biocyc, Enrichment Map gene sets

Genes (13):
B3GNT2, B3GNT5, B4GALT1, B4GALT2, B4GALT3, B4GALT4, B4GALT6, ST3GAL4, ST3GAL6, ST6GAL1, ST8SIA2, ST8SIA3, UGCG

Identifier: PWY-7841
